Disease: Hyperbilirubinemia
Species: Homo sapiens
Database: DisGeNET, curated associations
UMLS: C0020433
Class: Disease or Syndrome

Associated genes (4):
- ABCC2 (ATP binding cassette subfamily C member 2): score 0.59; CTD; 1 papers
- UGT1A1 (UDP glucuronosyltransferase family 1 member A1): score 0.40; CTD; 5 papers
- CSF3 (colony stimulating factor 3): score 0.30; CTD; 1 papers
- TNF (tumor necrosis factor): score 0.30; CTD; 1 papers
